Organism: Mus musculus
Source: Gene Ontology annotations
Aspect: molecular function
Evidence codes: IBA biological aspect of ancestor; IDA direct assay; IEA electronic annotation; IMP mutant phenotype; ISO sequence orthology

Genes annotated directly (5):
- Shh (sonic hedgehog signaling molecule): enables, ISO
- Nbl1 (NBL1, DAN family BMP antagonist): enables, IDA PMID:9660951
- Dand5 (DAN domain family member 5, BMP antagonist): enables, IMP PMID:15466485; IBA
- Cer1 (cerberus 1, DAN family BMP antagonist): enables, IBA; IEA; ISO
- Ihh (Indian hedgehog): enables, IEA; ISO

GO term: morphogen activity
Acts as a trigger for a pattern specification process when present at a specific concentration within a gradient.
Identifier: GO:0016015
Parent terms: is a receptor ligand activity
